# receptor tyrosine kinase-like orphan receptor binding (GO:0005115)

Organism: Homo sapiens
Source: miEAA, GO Annotations indirect mature

microRNAs (32):
hsa-miR-26b-5p, hsa-miR-5011-5p, hsa-miR-4427, hsa-miR-21-5p, hsa-miR-154-3p, hsa-miR-4307, hsa-miR-4762-3p, hsa-miR-26a-5p, hsa-miR-186-5p, hsa-miR-30a-5p, hsa-miR-487b-3p, hsa-miR-218-5p, hsa-miR-4452, hsa-miR-5187-3p, hsa-miR-526b-5p, hsa-miR-33a-3p, hsa-miR-92a-3p, hsa-miR-183-3p, hsa-miR-624-3p, hsa-miR-154-5p, hsa-miR-6083, hsa-miR-4635, hsa-miR-16-5p, hsa-miR-190a-3p, hsa-miR-374a-5p,
hsa-miR-155-5p, hsa-miR-516a-3p, hsa-miR-1277-5p, hsa-miR-4680-3p, hsa-miR-3924, hsa-miR-578, hsa-let-7c-3p
